# eye disc posterior to the morphogenetic furrow

Organism: Drosophila melanogaster
Source: FlyEnrichr library Anatomy GeneRIF Predicted zscore
Set type: genes predicted for the term from their co-expression with genes already linked to it

Genes (17):
wg, en, goe, hh, ci, salm, noc, Wnt5, ds, Inx2, shg, hbs, N, Inx3, Dll, ed, drl
